Gene set: Diflunisal
Species: Homo sapiens
Database: Harmonizome dataset CTD Gene-Chemical Interactions
Description: An organofluorine compound comprising salicylic acid having a 2,4-difluorophenyl group at the 5-position. (Chemical Entities of Biological Interest Ontology, CHEBI_39669)
Link: http://ctdbase.org/detail.go?type=chem&acc=D004061
Set type: chemical
Association: gene-chemical associations by manual literature curation
Measurement: association by literature curation

Genes (7):
UGT1A10 UGT1A3 UGT1A8 UGT1A1 TTR UGT1A7 UGT2B7
